GO0002024 diet induced thermogenesis
Homo sapiens, miEAA, miRWalk GO mature

microRNAs (5):
- hsa-miR-10a-5p
- hsa-miR-125a-5p
- hsa-miR-15a-5p
- hsa-miR-16-5p
- hsa-miR-877-5p
